Organism: Schizosaccharomyces pombe
Source: PomBase single-locus phenotype annotations

Genes whose perturbation gives this phenotype (7):
- end4 (clathrin adaptor End4): end4delta (deletion, microscopy) PMID:15300681
- erg2 (C-8 sterol isomerase Erg2): erg2delta (deletion, microscopy) PMID:18310029
- erg4 (C-24(28) sterol reductase Erg4): erg4delta (deletion, microscopy) PMID:18310029
- erg5 (C-22 sterol desaturase Erg5): erg5delta (deletion, microscopy) PMID:18310029
- erg6 (sterol 24-C-methyltransferase Erg6): erg6delta (deletion, microscopy) PMID:18310029
- fsv1 (SNARE Stx8): fsv1delta (deletion, microscopy) PMID:14575697
- vsl1 (SNARE protein Vam7): vsl1delta (deletion, microscopy) PMID:25378562

Phenotype: normal vacuole fusion during cellular hypotonic response
A cellular process phenotype observed in the vegetative growth phase of the life cycle in which vacuole fusion is normal (i.e. indistinguishable from wild type) during a cellular response to a hypotonic environment.
Identifier: FYPO:0002717
Synonyms: normal homotypic vacuole fusion during cellular hypotonic response; normal vacuole fusion during cellular hypotonic response during vegetative growth; normal vacuole fusion during hypotonic stress; normal vacuole fusion, non-autophagic, during cellular hypotonic response
Parent terms: is a normal vacuole fusion during vegetative growth
